Organism: Caenorhabditis elegans
Source: WormEnrichr library GO Biological Process AutoRIF Predicted zscore
Set type: genes predicted for the term from their co-expression with genes already linked to it

Genes (200):
acds-10, ace-2, acl-12, acl-7, acox-3, acs-14, acs-17, acs-22, acy-3, adah-1, akap-1, alh-12, alh-4, alh-5, ampd-1, apm-1, atgp-1, azin-1, B0272.4, B0303.11, bam-2, bar-1, brp-1, C08F11.13, C14A4.12,
C24A3.4, C27H5.2, C32F10.4, C34F6.10, C44H9.5, C49A9.6, C52E2.5, camt-1, catp-7, ceeh-1, ceeh-2, cest-26, cpna-1, cpz-2, crim-1, ctl-1, ctl-2, cyp-33C7, cyp-34A9, D2030.2, dct-6, dhrs-4, dhs-2, dhs-28, dlk-1,
dnj-20, drh-2, egl-10, egl-15, egl-44, egl-8, ets-4, exc-5, F07H5.5, F21A3.11, F21D12.3, F26A3.4, F28C1.3, F32B5.6, F40B5.2, F41C3.2, F42G2.2, F45D3.4, F46G10.2, F54D1.6, F55H12.3, fard-1, fat-2, fbxl-1, frm-7,
fshr-1, fut-1, gcp-2.1, gei-1, glc-1, gly-6, gob-1, gon-2, gpd-2, gpd-3, hda-4, hif-1, hir-1, hlh-11, hpd-1, ifb-2, ifo-1, ipla-7, itx-1, ivns-1, K03A11.5, K07E3.4, kcc-2, kgb-1, klf-1,
klp-4, kola-5, lfe-2, lgmn-1, lonp-2, lpin-1, mab-31, mak-1, mak-2, math-26, math-3, mfsc-1, mgl-2, mnk-1, mrp-1, ncr-1, ncs-2, ncx-2, nhr-101, nhr-120, nhr-126, nhr-130, nhr-14, nhr-144, nhr-173,
nhr-45, nhr-5, nhr-69, nhr-88, nhx-4, npr-28, nrfl-1, oac-46, pamn-1, pbo-4, pde-4, pde-6, pes-4, pes-7, pgp-11, pho-4, plc-1, plc-2, pmp-2, pmt-1, pnp-1, ppm-2, pqm-1, prx-13, ptr-13,
ptr-24, ptr-8, R07E3.1, R11F4.1, ras-2, rig-6, rskn-2, saeg-1, scav-1, sek-1, siah-1, sma-10, sma-6, sma-9, smp-2, soc-2, srr-4, str-176, sup-37, swt-1, syx-2, T01E8.1, T12B3.3, T19D12.2, T19D12.6,
T20B3.1, tax-6, tep-1, tmem-135, tpa-1, tps-1, tps-2, ucr-2.1, unc-83, unk-1, upb-1, vhp-1, wdr-62, Y15E3A.4, Y32F6B.1, Y47G6A.5, Y51A2D.13, Y70G10A.3, ZC190.4, ZC443.3, zip-9, zipt-2.1, ZK1290.13, ZK470.2, ZK550.6

Gene list: fatty acid catabolic process (GO:0009062)
